tRNA processing
Arabidopsis thaliana, Gene Ontology annotations

The process in which a pre-tRNA molecule is converted to a mature tRNA, ready for addition of an aminoacyl group.

Identifier: GO:0008033
Synonyms: tRNA maturation
Parent terms: is a RNA processing; is a tRNA metabolic process
Child terms with annotated genes: tRNA splicing, via endonucleolytic cleavage and ligation (11); tRNA modification (82); tRNA 3'-end processing (11); mitochondrial tRNA processing (5); tRNA 5'-end processing (7)
Aspect: biological process
Evidence codes: IBA biological aspect of ancestor; IDA direct assay; IEA electronic annotation; IMP mutant phenotype; TAS traceable author statement

Genes annotated directly (5):
- CPZ (Metallo-hydrolase/oxidoreductase superfamily protein): acts upstream of or within, TAS PMID:12032089
- EMB1687 (ribonuclease P family protein / Rpp14 family protein): involved in, IBA; IEA
- pde191 (Mitochondrial transcription termination factor family protein): involved in, IMP PMID:26152711
- PRORP1 (proteinaceous RNase P 1): acts upstream of or within, IDA PMID:20473316
- TRZ1 (tRNAse Z1): acts upstream of or within, TAS PMID:12032089

Genes annotated directly: involved in, IEA (20):
- AT1G51310 (tRNA (5-methylaminomethyl-2-thiouridylate)-methyltransferase)
- AT1G75200 (flavodoxin family protein / radical SAM domain-containing protein)
- AT1G76170 (2-thiocytidine tRNA biosynthesis protein, TtcA)
- AT2G13440 (glucose-inhibited division family A protein)
- AT3G49640 (Aldolase-type TIM barrel family protein)
- AT4G01880 (methyltransferase)
- AT4G38890 (FMN-linked oxidoreductases superfamily protein)
- AT5G01230 (S-adenosyl-L-methionine-dependent methyltransferases superfamily protein)
- AT5G17660 (tRNA (guanine-N-7) methyltransferase)
- AT5G47970 (Aldolase-type TIM barrel family protein)
- AT5G67220 (FMN-linked oxidoreductases superfamily protein)
- IPT2 (tRNAisopentenyltransferase 2)
- IPT4 (isopentenyltransferase 4)
- IPT5 (isopentenyltransferase 5)
- IPT9 (isopentenyltransferase 9)
- ROL5 (repressor of lrx1)
- RSY3 (Adenine nucleotide alpha hydrolases-like superfamily protein)
- TRM11
- TRZ3 (tRNAse Z3)
- TRZ4 (tRNAse Z4)

Genes annotated directly: involved in, IEA; IBA (4):
- AT3G02320 (N2,N2-dimethylguanosine tRNA methyltransferase)
- AT3G56330 (N2,N2-dimethylguanosine tRNA methyltransferase)
- AT5G15810 (tRNA (guanine(26)-N(2))-dimethyltransferase)
- GAF1 (Polymerase/histidinol phosphatase-like protein)

Genes annotated directly: involved in, IBA (4):
- AT3G45577 (tRNA-intron endonuclease)
- DNMT2 (DNA methyltransferase-2)
- SEN1
- SEN2 (splicing endonuclease 2)

Shown not to apply (2):
- POP1 (ribonuclease Ps)
- POP4 (ribonuclease P family protein): involved in, IMP PMID:22549728

Further genes annotated to more specific terms (80):
- ABO1 (IKI3 family protein)
- AT1G01760 (denosine deaminases acting on tRNA)
- AT1G03687 (DTW domain-containing protein)
- AT1G09290 (uncharacterized protein)
- AT1G10490 (GNAT acetyltransferase (DUF699))
- AT1G20410 (Pseudouridine synthase family protein)
- AT1G22660 (Polynucleotide adenylyltransferase family protein)
- AT1G28090 (Polynucleotide adenylyltransferase family protein)
- AT1G36310 (S-adenosyl-L-methionine-dependent methyltransferases superfamily protein)
- AT1G60230 (Radical SAM superfamily protein)
- AT1G72090 (Methylthiotransferase)
- AT1G76120 (Pseudouridine synthase family protein)
- AT1G78010 (tRNA modification GTPase)
- AT2G17580 (Polynucleotide adenylyltransferase family protein)
- AT2G18410 (elongator complex protein)
- AT2G22400 (S-adenosyl-L-methionine-dependent methyltransferases superfamily protein)
- AT2G30320 (Pseudouridine synthase family protein)
- AT2G31580 (tRNAHis guanylyltransferase)
- AT2G32320 (tRNAHis guanylyltransferase)
- AT2G39670 (Radical SAM superfamily protein)
- AT2G40570 (initiator tRNA phosphoribosyl transferase family protein)
- AT2G41750 (DTW domain-containing protein)
- AT2G45695 (Ubiquitin related modifier 1)
- AT2G45730 (eukaryotic initiation factor 3 gamma subunit family protein)
- AT3G02370 (tRNA-splicing endonuclease subunit)
- AT3G19630 (Radical SAM superfamily protein)
- AT3G48830 (tRNA nucleotidyltransferase/polyA polymerase family protein)
- AT3G55160 (thyroid adenoma-associated-like protein)
- AT3G56120 (S-adenosyl-L-methionine-dependent methyltransferases superfamily protein)
- AT3G57940 (GNAT acetyltransferase (DUF699))
- AT3G61113 (Ubiquitin related modifier 1)
- AT3G63510 (FMN-linked oxidoreductases superfamily protein)
- AT4G04670 (Met-10+ like family protein / kelch repeat-containing protein)
- AT4G17610 (tRNA/rRNA methyltransferase (SpoU) family protein)
- AT4G18930 (RNA ligase/cyclic nucleotide phosphodiesterase family protein)
- AT4G22720 (Actin-like ATPase superfamily protein)
- AT4G27340 (Met-10+ like family protein)
- AT4G35910 (Adenine nucleotide alpha hydrolases-like superfamily protein)
- AT4G36390 (Methylthiotransferase)
- AT4G40000 (S-adenosyl-L-methionine-dependent methyltransferases superfamily protein)
- AT5G12410 (THUMP domain-containing protein)
- AT5G14600 (S-adenosyl-L-methionine-dependent methyltransferases superfamily protein)
- AT5G15390 (tRNA/rRNA methyltransferase (SpoU) family protein)
- AT5G23600 (RNA 2'-phosphotransferase, Tpt1 / KptA family)
- AT5G23690 (Polynucleotide adenylyltransferase family protein)
- AT5G24840 (tRNA (guanine-N-7) methyltransferase)
- AT5G35400 (Pseudouridine synthase family protein)
- AT5G54880 (DTW domain-containing protein)
- AT5G60590 (DHBP synthase RibB-like alpha/beta domain-containing protein)
- CLPS3 (CLP-similar protein 3)
- CLPS5 (CLP1-similar protein 5)
- CNX5 (co-factor for nitrate, reductase and xanthine dehydrogenase 5)
- DRL1
- ELO1 (Paxneb protein-like protein)
- ELO3 (radical SAM domain-containing protein / GCN5-related N-acetyltransferase (GNAT) family protein)
- ELP2 (elongator protein 2)
- ELP6 (elongator protein 6)
- emb1067 (RNA 2'-phosphotransferase, Tpt1 / KptA family)
- emb2191 (Cytidine/deoxycytidylate deaminase family protein)
- EMB2820 (Cytidine/deoxycytidylate deaminase family protein)
- GCP1 (glycoprotease 1)
- IPT1 (isopentenyltransferase 1)
- IPT3 (isopentenyltransferase 3)
- IPT6 (isopentenyltransferase 6)
- IPT7 (isopentenyltransferase 7)
- IPT8 (ATP/ADP isopentenyltransferase)
- La1 (La protein 1)
- La2 (RNA recognition motif (RRM)-containing protein)
- MST1 (mercaptopyruvate sulfurtransferase 1)
- OTP51 (endonuclease)
- pde194 (formyltransferase)
- POP1 (ribonuclease Ps)
- PRORP2 (proteinaceous RNase P 2)
- PRORP3 (proteinaceous RNase P 3)
- RDH2 (rhodanese homologue 2)
- RNL (RNAligase)
- TADA (tRNA arginine adenosine deaminase)
- TRM10
- TRM82 (Transducin/WD40 repeat-like superfamily protein)
- TRM9
